Organism: Homo sapiens
Source: ChEA3 tissue library, colon
Content: genes co-expressed with the factor in samples of this tissue

Co-expressed genes (300):
SLC22A17, MAP1LC3A, PRMT2, SPSB3, TBC1D10A, CCDC159, SGSM3, DNAJC4, ZNF606, PNMA8B, CYTH1, OLFML3, FCGRT, GALT, TMEM134, PTN, CHMP6, LGI4, SGCA, SGF29, RNF146, COMMD7, FXYD1, ZNF71, TMEM175,
SPIB, MAGEH1, ABHD14B, ARAF, CXCL14, FAXDC2, BBS1, DCAF6, STARD5, ZBTB17, RNF5, CARINH, AUP1, ATAT1, CST3, PIN1, F8A3, COPE, BIN3, WASH3P, HECTD2, IAH1, CAPZB, RP11-77K12.1, TP53I13,
FOLR2, CUX1, PHF11, IFFO1, SIDT1, B3GNT8, RP5-874C20.8, UBA7, RNPC3, SLC35A4, CCL15-CCL14, PCTP, MARCHF3, DHRS4, DCAKD, RAD23A, ZNF767P, TRPT1, ZNF775, PPDPF, USF1, BRK1, PEX16, JOSD2, RP11-20I23.3,
BORCS8-MEF2B, ZNF576, NDUFA3, MUS81, OXNAD1, SDC2, TMEM143, SUCLG1, TPP1, ABHD8, C1orf210, ZNF706, CPE, CCDC61, TMEM98, BLOC1S4, AC104532.2, ALDH2, ZNF226, TRABD, SQOR, SNURF, PDLIM1, ACBD4, PRSS3,
CSF1, SCML4, COG1, REEP4, MTG1, RNASE1, TMEM176A, PRR15L, UBE2L5, CIAO3, TCHP, ATP6V0D1, DNAJB2, FSAF1, C14orf93, GPC6, RABEP2, NDUFA7, TMEM176B, TRIP4, CDK2AP2, ATOH1, LRRC24, ZNF577, SLC29A3,
HERPUD2, ANG, DNAJC15, RP11-80H5.5, C9orf152, RANBP3, TAB1, LAMTOR1, LXN, GOLGA7, APBA3, ARMCX4, LGALS3, ABCC11, CZIB, NPHP3-ACAD11, AC241585.1, EXOC3L2, BAD, ZNRF2, CAPN13, STX5, PIK3R2, SH3BGRL3, N4BP2L1,
AC011513.3, PLPP3, ZFPL1, NELFE, DPT, TMEM204, IL3RA, MED16, TMSB4XP4, ANKMY1, PLPBP, TCN2, WDR83OS, USP30, YIPF2, OGDH, HCFC1R1, ZNF747, CDPF1, DHRS4L2, CD200, TRIM38, BOLA3, UBASH3A, C19orf53,
RP11-561C5.4, GAL3ST2, RP11-255H23.2, GGTA1P, NXPE4, ZNF691, TMEM72, DSCAML1, PLPP5, MIF4GD, DEPTOR, ABHD11, FKBP2, DTNBP1, RDH5, ZNF682, TUBGCP2, CAAP1, IGFLR1, ANO7, LMF1, GGT5, PARP3, PEX14, PFN1,
FARS2, RABGGTA, MRPL34, B3GAT3, CDK9, BABAM1, RP11-371E8.4, RAB11B, TAPBP, ABCC10, OTUB1, EVC, PLPP6, ZFP64, PMF1-BGLAP, DR1, ISCA1, MS4A4A, IFI35, RNF122, RP11-196G11.1, RP11-404P21.8, ITM2A, C1orf162, RP11-26J3.4,
MANSC1, RP11-849H4.2, CYTIP, EMC4, TNFRSF13B, TNFRSF1A, RETREG3, EIF4EBP3, IQSEC2, TUSC1, NDUFA10, DAD1, MAPK7, MRPL43, PPOX, STXBP2, RNASE6, EMC3, OST4, FLYWCH2, ATP6AP1, RGS10, NMUR1, TPST2, SFXN5,
ETFRF1, KGD4, HOXA3, MAT2B, TRIM3, ELL, ATP23, SIRT7, SMAP1, STOML1, DGLUCY, NUPR1, COA3, NOL7, SPA17, ITM2C, RAB32, GSS, MCEE, NDUFC2-KCTD14, TRAPPC14, TSLIG1, TMEM171, PDLIM3, DNAJC17,
POLR2I, C1QC, SMIM19, ST6GALNAC6, GLOD5, SYNJ2BP-COX16, TMEM255A, CARD16, GPR35, XRCC1, TAPBPL, ZNF687, TMEM230, MPV17, FAM3D, PHGR1, CCR10, RAB2A, SH2D1A, CARD19, UBXN11, UBE2F, AP3S2, PML, NRF1

Transcription factor: ZSCAN18 (zinc finger and SCAN domain containing 18)
